Organism: Saccharomyces cerevisiae S288C
Source: Gene Ontology annotations
Aspect: biological process
Evidence codes: IBA biological aspect of ancestor; IDA direct assay; IEA electronic annotation; IGI genetic interaction; IMP mutant phenotype

Genes annotated directly (5):
- DNM1 (dynamin-related GTPase DNM1): involved in, IDA PMID:21170049
- LSP1 (lipid-binding protein LSP1): acts upstream of or within, IMP PMID:38096056
- MGM1 (dynamin-related GTPase MGM1): involved in, IEA
- SAR1 (Arf family GTPase SAR1): involved in, IMP (occurs in mitochondria-associated endoplasmic reticulum membrane contact site) PMID:27101143; IBA
- SEY1 (dynamin-like GTPase SEY1): involved in, IGI with YOP1 PMID:12427979

Genes annotated directly: involved in, IBA (6):
BZZ1 PER33 POM33 SHO1 SLA1 YGR026W

Further genes annotated to more specific terms (246):
ACL4, ADY3, AIM24, AIM25, ANY1, APQ12, ARV1, AST1, ATG15, ATG18, ATG2, ATG23, ATG26, ATG8, ATG9, ATP14, ATP20, BCS1, BET1, BFR1, BOI1, BOI2, BOS1, BRL1, BRO1,
BRR6, CDC42, CDC48, CDC50, CHM7, COX18, CRD1, CSF1, CSR1, CSS1, CWP1, CYC2, DID4, DJP1, DNF1, DNF2, DNF3, DOA4, DOP1, DRS2, EMC1, EMC10, EMC2, EMC3, EMC4,
EMC5, EMC6, EMP24, ERP1, ERP2, ERV25, FPK1, FZO1, GCS1, GET1, GET2, GET3, GET4, GIP1, GLO3, GOS1, HEH2, HOR7, HSP12, HSV2, ICE2, IST2, KAR5, KIN82, LEM3,
MBA1, MCO6, MDM10, MDM12, MDM35, MDM38, MDY2, MFI2, MGR2, MIC10, MIC12, MIC19, MIC26, MIC27, MIC60, MIM1, MIM2, MMM1, MON2, MPC54, MRX15, MSO1, MSS2, MVP1, MYO2,
NCE102, NEL1, NEM1, NEO1, NPC2, NPL3, NYV1, OPT2, OSH6, OSH7, OXA1, PDR16, PDR17, PEF1, PEP12, PEP7, PHB1, PNT1, POR1, PRM3, PSD2, RFT1, RSB1, RVS161, RVS167,
SAC1, SAM35, SAM37, SAM50, SCS2, SCS22, SDH3, SEC12, SEC13, SEC14, SEC16, SEC17, SEC18, SEC2, SEC20, SEC22, SEC23, SEC24, SEC28, SEC31, SEC4, SEC9, SED4, SED5, SFB2,
SFB3, SFH5, SFK1, SFT1, SHE9, SHR3, SLY1, SMA1, SMA2, SNC1, SNC2, SNF7, SNG1, SPO1, SPO19, SPO20, SPO21, SPO7, SPO71, SPO73, SRC1, SSO1, SSO2, SSP1, STT4,
SVF1, SVP26, SYN8, TAZ1, TCB1, TCB2, TCB3, TGL1, TIM10, TIM11, TIM12, TIM13, TIM17, TIM18, TIM21, TIM22, TIM23, TIM50, TIM54, TIM8, TIM9, TLG1, TLG2, TOM20, TOM22,
TOM40, TOM5, TOM6, TOM7, TOM70, TOM71, UBC8, UFE1, UGO1, UIP4, UPS1, UPS2, USE1, USO1, VAM3, VAM7, VPS1, VPS13, VPS20, VPS24, VPS3, VPS33, VPS4, VPS41, VPS45,
VPS60, VPS74, VPS8, VTC1, VTC2, VTC3, VTC4, VTI1, YAP1801, YAP1802, YDR222W, YIP1, YKL091C, YKT6, YLH47, YLR225C, YNR021W, YNR048W, YPK1, YPT1, YSW1

GO term: membrane organization
A process which results in the assembly, arrangement of constituent parts, or disassembly of a membrane. A membrane is a double layer of lipid molecules that encloses all cells, and, in eukaryotes, many organelles; may be a single or double lipid bilayer; also includes associated proteins.
Identifier: GO:0061024
Synonyms: cellular membrane organisation; cellular membrane organization; membrane organisation
Parent terms: is a cellular component organization
Child terms with annotated genes: vesicle budding from membrane (34); nuclear envelope organization (17); mitochondrial membrane organization (63); plasma membrane organization (15); membrane addition at site of cytokinesis (2); membrane invagination (5); membrane disassembly (1); membrane raft organization (1); protein transport within lipid bilayer (1); protein insertion into membrane (41); membrane fusion (52); midbody abscission (1); spore membrane bending pathway (3); membrane assembly (22); nuclear membrane organization (12); membrane fission (6); endoplasmic reticulum membrane organization (10); regulation of membrane lipid distribution (24); membrane tubulation (2); membrane bending (4); trans-Golgi network membrane organization (3); intermembrane lipid transfer (23)
